# PMC9882319-media-17.csv--cervix Down Genes 53

Organism: Homo sapiens
Source: Enrichr library Rummagene signatures
Set type: gene sets mined from supplementary tables of open-access papers
Resource: https://rummagene.com/

Labelled down (51):
ACP3 AMOT AQP3 ATP6V0A4 BCL11A CAPNS2 CEACAM21 CPM CSRP2 DIO2 DOCK3 EIF1AX EIF1AY FAM3B FAM3D FHDC1 FMO1 FRAT2 GAS7 GPNMB HCAR2 HCAR3 HLF KRT78 MAFB
MAN1A1 NDRG2 NIPAL4 NKAPL OTX1 PLXDC2 PPFIBP2 PROS1 RAB7B RASGRP1 RASSF10 RHBDL2 RORA RPS4X S100A8 SH3BGRL2 SMIM22 SORD SPESP1 TBL1X TBL1Y TGM1 TMPRSS11F TP73 USP9Y
WNT10A

Study: PMC9882319
